Set: zfp91
Organism: Homo sapiens
Source: Harmonizome dataset GeneRIF Biological Term Annotations
Set type: biological term
Association: gene-biological term associations from literature-supported statements describing functions of genes
Measurement: association by literature curation
ZFP91 zinc finger protein. The protein encoded by this gene is a member of the zinc finger family of proteins. The gene product contains C2H2-type domains, which are the classical zinc finger domains found in numerous nucleic acid-binding proteins. This protein functions as a regulator of the non-canonical NF-kappaB pathway in lymphotoxin-beta receptor signaling. Alternative splicing results in multiple transcript variants. A read-through transcript variant composed of ZFP91 and the downstream CNTF gene sequence has been identified, but it is thought to be non-coding. Read-through transcription of ZFP91 and CNTF has also been observed in mouse. A ZFP91-related pseudogene has also been identified on chromosome 2. [provided by RefSeq, Oct 2010] (NCBI Entrez Gene Database, 80829)

Genes (2):
- TNFSF14 (TNF superfamily member 14)
- ZFP91 (ZFP91 zinc finger protein, atypical E3 ubiquitin ligase)
